Set: PMC3443446-1471-2164-13-190-S5.xls-55 genes-CREB3L2 CREB3L2
Species: Homo sapiens
Database: Enrichr library Rummagene transcription factors
Study: PMC3443446
Set type: gene sets mined from supplementary tables of open-access papers
Resource: https://rummagene.com/

Genes (51):
SMC6, IER3, RTCB, CDK8, BDKRB2, KMT2E, SNX27, RIPOR1, HNRNPUL1, PHLPP1, GAB2, SIRPA, PSMG1, SNRNP200, JAG2, LRRFIP1, OAF, EIF1AX, DNAJC19, CEBPG, JUN, BANF1, VGLL3, CSRNP1, NSUN2,
RNH1, RUVBL1, UQCR10, RND3, ABCA1, FAM110B, EIF1AY, MLLT11, TNFAIP3, TIFA, HAPLN3, RFNG, GAB4, MID1, TICRR, CNOT12, INSM1, GTPBP8, PPP2R2C, IL6, NHLRC3, COL6A2, FAIM, EIF1, ALDH1A1,
NFKB2
